Organism: Homo sapiens
Source: PTMsigDB
Category: disease-associated sites curated by PhosphoSitePlus

Proteins with sites that go up (7):
- CAP1 (cyclase associated actin cytoskeleton regulatory protein 1): S310 up; S308 up; PMID 30894654
- DMAP1 (DNA methyltransferase 1 associated protein 1): Y246 up; PMID 30553276
- DNM1L (dynamin 1L): S616 up; PMID 25658205
- EEF1A1 (eukaryotic translation elongation factor 1 alpha 1): K55-m2 up
- ENO1 (enolase 1): K221-ac up; K28-ac up; K103-ac up; K105-ac up; K239-ac up; K330-ac up; K262-ac up; K256-ac up; K285-ac up; S419 up; PMID 20455595
- GOT2 (glutamic-oxaloacetic transaminase 2): K159-ac up
- PIP5K1C (phosphatidylinositol-4-phosphate 5-kinase type 1 gamma): Y639 up; PMID 28388589

Proteins with sites that go down (1):
- P68431: K4-m2 down; K9-m2 down; K18-ac down

Proteins with sites that go both ways (1):
- STAT3 (signal transducer and activator of transcription 3): S727 down; Y705 up; PMID 18519681

Signature: pancreatic carcinoma
